H3K4me3 spleen mm9
Mus musculus, Enrichr library ENCODE Histone Modifications 2015

Set type: genes marked by a histone modification in a cell type, from ChIP-seq
Resource: http://genome.ucsc.edu/ENCODE/downloads.html

Genes (2000):
0610039K10Rik, 0610040F04Rik, 1110036E04Rik, 1110038B12Rik, 1110038F14Rik, 1500012K07Rik, 1600023N17Rik, 1700001G11Rik, 1700001L05Rik, 1700012D01Rik, 1700020N18Rik, 1700025G04Rik, 1700028I16Rik, 1700065D16Rik, 1700101I11Rik, 1700120C14Rik, 1810021B22Rik, 1810044D09Rik, 1810055G02Rik, 2310001K24Rik, 2310009B15Rik, 2310034G01Rik, 2610035D17Rik, 2610306M01Rik, 2610318N02Rik,
2810429I04Rik, 2900097C17RIK, 3110001I22RIK, 3830408C21Rik, 4732416N19Rik, 4921524J17Rik, 4921536K21Rik, 4930429B21Rik, 4930520O04Rik, 4930539J05Rik, 4930555B11Rik, 4930570G19Rik, 4933404O12Rik, 4933408J17Rik, 4933427E11Rik, 5530601H04Rik, 5730405O15Rik, 5730409E04Rik, 5730455P16Rik, 5730522E02Rik, 6430571L13Rik, 9230116N13Rik, 9530080O11Rik, 9530082P21Rik, A730008H23Rik,
A930012L18Rik, A930015D03Rik, A930018P22Rik, AA388235, Aars1, Aatf, Abca8b, Abcb10, Abcb1b, Abcb6, Abcf1, Abhd14b, Abhd17c, Ablim3, Abraxas1, Abt1, Accs, Acd, Acer2, Aco1, Acot1, Acox1, Acox3, Actn4, Actr1b,
Actr3b, Actr5, Acvr1, Acy1, Acyp2, Adamts17, Adamtsl4, Adamtsl5, Adap2, Adcy5, Adgrb2, Adh5, Adissp, Agfg2, Ago1, Agpat2, Ahr, AI317395, AI467606, AI836003, Aif1l, Aifm1, Aim2, Aimp1, Ajuba,
AK129341, Akap17b, Akap5, Akap8, Akr1e1, Aldh16a1, Aldh1a3, Aldh1l1, Aldh5a1, Aldh6a1, Alg13, Alg14, Alkbh2, Alkbh3, Alkbh5, Alox12, Mak, Amer1, Ammecr1, Ankrd13d, Ankrd54, Ankrd9, Antkmt, Anxa4, Ap1b1,
Ap1s1, Ap3d1, Apbb2, Apc, Apeh, Aph1c, Apmap, Aptx, Aqp3, Arf2, Arf3, Por, Arhgap11a, Arhgap18, Arhgap29, Arhgap33, Arhgap35, Arhgdia, Arhgdib, Arhgef10, Arhgef28, Arhgef3, Arhgef37, Arhgef39, Arhgef9,
Arih1, Ark2c, Arl6, Arl6ip4, Armc10, Armcx4, Armh3, Arpin, Arrb1, Ascc2, Asf1b, Asns, Aste1, Atad1, Atf6, Atf7, Atf7ip, Atg14, Atg4b, Atox1, Atp1b2, Atp5mj, Atp6v1e1, Atp6v1h, Atp7a,
Atp8b3, Atxn10, Atxn1l, AU019823, B230119M05Rik, B3glct, B3gnt3, B4galnt3, B4galt7, B930059L03Rik, Bag2, Baiap2l1, Bambi, Basp1, Batf, Baz1a, Baz1b, Bbs1, Bbs12, Bbs5, Bbs7, BC003331, BC005561, BC005764, BC018507,
BC021614, BC022687, BC028528, BC031181, BC053749, BC055324, Bcar1, Bcl2l1, Bet1, Bhlha15, Bltp3a, Bmp1, Bms1, Bmyc, Bnc2, Bpgm, Brd2, Brd4, Brd9, Brf1, Brf2, Brms1, Brpf3, Bsn, Bspry,
Bst2, Btc, Btd, Btla, C030037D09Rik, C1qtnf12, C1qtnf6, C2cd4c, C2cd5, Ca13, Ca5b, Cabcoco1, Calcrl, Camk1, Camk1d, Camkmt, Camta2, Cand2, Capn5, Capns1, Caprin2, Card11, Card19, Carinh, Casp4,
Casp8ap2, Cass4, Castor1, Castor2, Cav2, Cbarp, Cbx5, Cbx7, Cc2d1a, Ccdc112, Ccdc117, Ccdc126, Ccdc13, Ccdc141, Ccdc159, Ccdc28b, Ccdc30, Ccdc40, Ccdc66, Ccdc86, Ccdc88a, Ccdc9, Cchcr1, Ccne2, Ccnt1,
Ccp110, Ccr6, Ccs, Ccz1, Cd248, Cd274, Cd34, Cd46, Cd68, Cd79a, Cd79b, Cdc16, Cdc25a, Cdc25c, Cdc37, Cdc5l, Cdc6, Cdh1, Cdh22, Cdk1, Cdk16, Cdk18, Cdk5r2, Cdk5rap2, Cdkal1,
Cemip, Cenatac, Cenpk, Cenpt, Cenpw, Cep112, Cep162, Cep41, Cers6, Cetn2, Cetn3, Cfap299, Cfap300, Cfap36, Cfap410, Cggbp1, Chac1, Chchd3, Chlsn, Chmp2b, Chpf, Chrnb1, Chst1, Chst3, Cib2,
Cimip5, Cirbp, Clcn6, Cldn34c1, Clic1, Clip3, Clpb, Cmtm3, Cmtr2, Cnnm2, Cnot6l, Cnot9, Cnr1, Cnst, Cntln, Cog3, Col27a1, Col5a1, Colec12, Commd1, Commd3, Commd4, Commd6, Comtd1, Copb2,
Cope, Copg2, Coprs, Cops2, Coro1b, Coro7, Cox11, Cox16, Cpeb2, Cpeb3, Cped1, Cpne3, Cpne5, Cpne7, Cpped1, Crat, Creb3l1, Creb3l2, Creb5, Crim1, Crnde, Crot, Crtc1, Cs, Csnk1a1,
Csnk1g1, Csrnp2, Cstpp1, Ctbs, Ctc1, Ctdsp2, Cth, Ctse, Ctsl, Ctss, Ctsw, Cuedc2, Cuta, Cwf19l2, Cxcl10, Cyb5b, Cyb5d2, Cyb5r3, Cybrd1, Cyp20a1, Cyp2d22, Cyp2j9, Cyp46a1, Cyp4f13, Cyp51,
Cysltr2, D130017N08Rik, D17H6S53E, D630045J12Rik, Dagla, Dbn1, Dcaf1, Dcbld2, Dctpp1, Dcun1d2, Dcxr, Ddb1, Ddit3, Ddit4, Ddt, Ddx46, Ddx56, Dedd, Degs1, Dennd11, Dennd2a, Denr, Depdc7, Deptor, Dera,
Derl1, Dgcr8, Dglucy, Dhdds, Dhdh, Dhfr, Dhodh, Dhrs11, Dhrs13, Dhrs3, Dhtkd1, Dhx29, Dhx30, Dhx37, Dhx38, Dhx9, Diaph3, Dipk1b, Dlat, Dleu7, Dlg3, Dlgap3, Dmac2, Dmap1, Dmrt3,
Dnaaf4, Dnaaf9, Dnah1, Dnai2, Dnaja2, Dnajb4, Dnajb6, Dnajc12, Dnajc16, Dnajc2, Dnajc6, Dnm1, Dnmbp, Dnttip2, Dock1, Dock2, Dock6, Dock7, Dok3, Dok4, Dpagt1, Dph2, Dph6, Dpp7, Dpp8,
Dpy19l3, Drc2, Dsel, Dstn, Dusp9, Dvl2, Dym, Dync1li1, Dync1li2, Dync2h1, Dync2li1, Dyrk3, E130304I02Rik, E230029C05Rik, E2f5, E2f7, E330020D12Rik, E530011L22Rik, Eaf2, Ebag9, Ech1, Eda, Edc3, Edc4, Edil3,
Eed, Eef1akmt1, Eef1akmt2, Eef2k, Efcab12, Efhb, Efhc2, Efna4, Efnb1, Egfl6, Ehd1, Eid2, Eif2ak2, Eif2b1, Eif2s3x, Eif3c, Eif4e3, Elapor2, Elf1, Elmo3, Eln, Elovl2, Emc9, Endod1, Endog,
Enkd1, Eno4, Enpp5, Entrep3, Eny2, Epb41l3, Epg5, Epha2, Epha3, Epn2, Eps15l1, Erap1, Ergic2, Eri3, Ern1, Espl1, Espn, Esyt3, Etaa1, Ethe1, Evc, Exoc2, Exoc4, Extl1, F11r,
F3, F9, Faap24, Fadd, Fads6, Fahd1, Fahd2a, Fam110b, Fam13a, Fam161b, Fam168a, Fam171b, Fam174c, Fam184a, Fam184b, Fam20a, Fam241b, Fam53b, Fam81a, Fam89a, Fancf, Far1, Farp1, Fars2, Farsb,
Fasn, Fbf1, Fbrsl1, Fbxl12os, Fbxl15, Fbxl21, Fbxl3, Fbxo25, Fbxo7, Fbxw10, Fbxw11, Fbxw9, Fcer2a, Fchsd1, Fcmr, Fgd1, Fgd3, Fgfr4, Fhit, Firre, Fis1, Fjx1, Fkbp14, Fkbp1b, Fkbp7,
Fkbpl, Flad1, Flcn, Flot1, Flt3l, Flywch1, Flywch2, Fn1, Fnbp1l, Fndc4, Fntb, Fos, Fosl1, Foxa1, Foxc2, Foxd1, Foxj2, Foxl2os, Foxred1, Foxred2, Fra10ac1, Frem2, Frmd8, Frs2, Fsd1l,
Fstl4, Fuom, FUT10, Fut4, Fut8, Fzd1, Fzd2, Fzd5, Fzd7, Fzd9, Fzr1, G6pdx, Gab2, Gabarapl1, Gabpb2, Gabre, Gad1, Gadd45g, Azin2, Galc, Galnt18, Galnt3, Ganc, Gapdh, Gar1,
Gas6, Gata3un, Gatad1, Gatc, Gbf1, Gbp2, Gbp5, Gca, Gcc2, Gch1, Gdf10, Gemin7, Gemin8, Gfm1, Gfod2, Gfra1, Gfus, Ggct, Ggnbp1, Ghdc, Gimap3, Gins1, Gins2, Gins3, Gipc2,
Gipc3, Gja4, Gk5, Glis1, Glod4, Glt1d1, Gm10190, Gm12409, Gm12522, Gm16551, Gm16845, Gm16894, Gm20257, Gm4285, Gm5134, Gm6034, Gmds, Gmnn, Gnai3, Gnaz, Gng11, Gng8, Gnpda2, Gnptab, Gnptg,
Golga1, Golim4, Gorab, Gosr1, Gpaa1, Gpatch2, Gpc2, Gpc4, Gpr108, Gpr153, Gpr155, Gpr156, Gpr162, Gpr176, Gpr18, Gprasp3, Gprc5a, Gprc5c, Gps2, Gpsm2, Gpt2, Gpx8, Gramd2b, Grap, Grb14,
Grhl3, Grina, Grsf1, Gsc, Gsdme, Gse1, Gss, Gsta4, Gstcd, Gstm1, Gstm5, Gsto2, Gstp1, Gstz1, Gtf2a1, Gtf2b, Gtf2f1, Gtf2f2, Gtf2h2, Gtf2h4, Gtf3c6, Gtpbp10, Gusb, Gvin-ps6, Gyg1,
H1f3, H2-Aa, H2-Eb2, H2-K2, H2-Q4, H2-T11-ps, H2-T23, H2-T24, H2ac10, H2ac12, H2ac22, H2ac4, H2bc13, H2bc15, H2bc9, H3c11, H3c4, H3c8, H4c14, H4c4, Haao, Hacd4, Haghl, Hapln4, Haus2,
Haus3, Hccs, Hcfc1r1, Hcn3, Hdac11, Hdac8, Hddc3, Hdhd3, Heatr3, Helq, Herpud1, Hexa, Hey1, Hey2, Hfm1, Hid1, Hint3, Hmces, Hmgxb4, Hmx3, Cpd, Hoxa13, Hoxa3, Hoxb9, Hps5,
Hs3st1, Hscb, Hsf4, Hsh2d, Hsp90b1, Hspa4l, Hspg2, Htra1, Hus1, Hyal2, Ice2, Idh3a, Ier5l, Iffo1, Ifi27l2a, Ifi30, Ifih1, Ifit1bl2, Ifitm10, Ifitm3, Ift57, Ift70a1, Ift74, Imp3, Igf2r,
Ighmbp2, Il12rb2, Il1rl2, Il27ra, Il2rg, Il4i1b, Il7, Ildr1, Ilf2, Inafm1, Inava, Ino80b, Ino80c, Ino80dos, Inpp5b, Inpp5e, Insl6, Insm1, Insyn1, Ints1, Ints9, Ipo11, Ipo5, Ipo7, Iqcb1,
Iqgap3, Irak1bp1, Irak4, Irf2bp1, Irf6, Irf9, Irgm1, Isg20, Isl2, Ism1, Isy1, Isyna1, Itfg2, Itga3, Itga7, Itga8, Itga9, Itgb4, Itgb5, Itm2a, Itpa, Itpk1, Itpripl1, Itpripl2, Jazf1,
Jcad, Jdp2, Jmjd1c, Jpt2, Kank3, Kansl2, Kash5, Katnal2, Kbtbd12, Kbtbd4, Kbtbd6, Kbtbd7, Kcng3, Kcnj11, Kcnj8, Kcnk5, Kcp, Kdm6a, Khsrp, Kif11, Kif1b, Mpp1, Kif22, Kif24, Kif3c,
Kif6, Kifc1, Klf10, Klf14, Klhdc8a, Klhl26, Klhl36, Klhl4, Klrg2, Kmo, Kpna3, Krcc1, Krt222, Krtcap2, Kyat3, Lamc1, Large2, Larp6, Lca5l, Lcp2, Ldhd, Letm1, Lgmn, LHFP, Lhx1,
Lhx4, Limk1, Lims2, Lipt2, Lix1l, Lman1, Lman2, Lman2l, Lmbr1, Lmtk2, Lpar4, Lpcat1, Lpxn, Lratd1, Lrch2, Lrfn1, Lrig1, Lrig2, Lrig3, Lrp12, Lrpap1, Lrrc14, Lrrc23, Lrrc27, Lrrc3b,
Lrrc49, Lrrc57, Lrrc75b, Lrrfip1, LTO1, Ly75, Lynx1, Lypla2, Lyrm4, Lysmd3, Lztfl1, Macf1, Macrod1, Mad2l1, Mad2l2, Madd, Maea, Maff, Magoh, Magohb, Mak16, Manea, Map3k2, Map4k2, Map7d2,
Mapk1ip1l, Marchf8, Marchf9, Mark1, Mark4, Marveld2, Mast1, Matcap2, Mbip, Mblac1, Mbnl3, Mbtps1, Mcat, Mcm3, Mcm3ap, Mcm6, Mcmbp, Mcoln1, Mcoln3, Mcph1, Mcrip2, Mctp1, Mctp2, Mcts1, Mdga1,
Mdm4, Me3, Med17, Med4, Med6, Megf10, Mei4, Meis1, Mertk, Met, Metap1, Mettl15, Mettl27, Mettl6, Mfap1a, Mfap1b, Mfn1, Mfn2, Mfsd2b, Mfsd6, Mgat5b, Mib1, Micu1, Mier2, Miga1,
Miga2, Mindy1, Mindy4, Minpp1, Mir100hg, Mir132, Mir1895, Mir1932, Mir207, Mir330, Mir5100, Mir5122, Mir5132, Mir5133, Mir700, Mir762, Mir9-2, Mir99ahg, Mirlet7i, Mis18bp1, Mitf, Mix23, Mknk1, Mks1, Mlh3,
Mlkl, Mlxipl, Mmadhc, Mmgt1, Mmp11, Mmp28, Mob2, Mob3a, Mocos, Mok, Mospd1, Mospd3, Mpi, Mpv17l2, Mpzl3, Mre11a, Mrm1, Mrpl16, Mrpl3, Mrpl48, Mrpl52, Mrps17, Mrps25, Mrps5, Mrtfb,
Msh2, Msl3l2, Msrb3, Mtcp1, Mterf4, Mtfp1, Mtfr2, Mtif2, Mtmr4, Mtmr9, Mtrf1, Mturn, Mtus2, Mtx3, Mvp, Mxd1, Mybl2, Mycbpap, Myl12b, Myl6, Myo5b, Myof, Naa16, Naaa, Nadsyn1,
Naga, Nap1l3, Napb, Napg, Nat8f4, Naxe, Nbea, Nbn, Nceh1, Nck1, Nckap1, Nckap1l, Ncoa5, Ncs1, Drg1, Ndrg4, Ndufa1, Ndufa10, Ndufa8, Ndufaf1, Ndufb6, Ndufv2, Nebl, Nedd9, Nek3,
Nek5, Nek8, Nenf, Nes, Neurl1a, Neurl1b, Nfatc2, Nfic, Nhej1, Nhlrc3, Nid2, Nin, Ninj1, Nipal3, Nipsnap1, Nit2, Nkapl, Nkiras2, Nmb, Nme4, Nme5, Nme6, Nmral1, Nmt2, Noazfp,
Noc4l, Noct, Nog, Nol10, Nol3, Npl, Npw, Nqo1, Nr4a1, Nrdc, Nrp2, Nsfl1c, Nsg1, Nsmf, Nsun3, Nt5c, Nt5c2, Ntaq1, Ntf5, Ntn1, Ntn4, Ntng1, Nudcd1, Nudt12, Nudt13,
Nudt14, Nudt18, Nudt5, Nudt9, Nup62, Nup62cl, Nusap1, Nxph3, Nxph4, Nynrin, Oaf, Oas1b, Oas3, Obi1, Ogdhl, Ogfod3, Olfml1, Olfml2a, Onecut3, Or52n4, Orai1, Orc1, Orc6, Osbpl1a, Osgin1,
Otud7b, P2rx5, P2ry1, P2ry14, P2ry2, P3h2, Pacsin1, Paf1, Paip1, Paip2, Pak2, Paox, Papln, Paqr4, Paqr5, Paqr8, Parg, Parp10, Parp11, Parp2, Pawr, Pax3, Paxbp1, Pbdc1, Pbk,
Pbx4, Pcdh17, Pcdh19, Pcdhga5, Pcdhgb6, Pcgf1, Pcgf6, Pcmt1, Pcyt2, Pdcl3, Pde6d, Pde7b, Pdgfrb, Pdk2, Pdlim3, Pdss1, Pdzd4, Pear1, Peg12, Peli3, Per3, Pex11a, Pex14, Pfkp, Pgap2,
Pgap3, Pgbd1, Pgbd5, Pgghg, Pglyrp1, Pglyrp2, Pgm2, Pgpep1l, Phactr2, Phax, Pheta1, Phf11b, Phf7, Phka2, Phldb3, Phospho2, Phpt1, Pi4kb, Pias4, Pigo, Pih1d1, Pih1d2, Pik3ap1, Pik3r4, Pim1,
Pkd1l3, Pkp2, Pla2g15, Plaa, Plau, Plcb2, Plcd1, Plcg1, Plcl1, Pld6, Plek2, Plekha1, Plekha8, Plekhh1, Plekhh3, Plgrkt, Plin3, Plpp2, Plscr3, Pmf1, Pms1, Pnpla3, Pnrc2, Podxl, Pofut4,
Poglut1, Poglut2, Pola1, Polq, Rpa2, Polr2f, Polr2h, Polr2i, Polr3b, Pon3, Pop5, Pou2f2, Ppara, Ppard, Ppfibp2, Ppm1e, Ppp1r10, Ppp1r1b, Ppp1r3c, Ppp1r8, Ppp2r1a, Ppp4c, Ppp4r4, Pramel12, Prc1,
Prcc, Prdm4, Prelid2, Prf1, Prim1, Prim2, Prkcsh, Prkra, Prokr1, Prorp, Proser2, Prpf3, Prpf40a, Prr12, Prr13, Prr14, Prr14l, Prr15, Prss12, Prtg, Prxl2a, Prxl2b, Pskh1, Psma5, Psma7,
Psmb7, Psmd4, Psmd6, Psmg1, Psmg3, Pstpip2, Tep1, Ptges3l, Pgf, Ptgfrn, Ptgr3, Ptgs2os, Ptov1, Ptpn21, Ptpn6, Ptprcap, Lars1, Ptpru, Pts, Pxdn, Pxmp4, Pxylp1, Pycr1, Pygb, Pyroxd1,
Rab19, Rab1b, Rab20, Rab29, Rab33a, Rab39b, Rab3d, Rab3ip, Rab40b, Rab42, Rab5c, Rabggta, Rabggtb, Rad23a, Rad51ap1, Ralgapa2, Ramp3, Rarres1, Rasa2, Rasl10a, Rasl2-9, Rassf6, Rbakdn, Rbbp6, Rbck1,
Rbfa, Rbfox2, Rbm11, Rbm12b1, Rbm15b, Rbm18, Rbm20, Rbm3os, Rbm48, Rbsn, Rccd1, Rce1, Rdh11, Rdh12, Reno1, Rev1, Rev3l, Rex1bd, Rfx2, Rgs11, Rgs19, Rhou, Rhov, Rhpn1, Ric3,
Rilpl2, Rimklb, Rint1, Riok3, Rmnd5b, Rnaseh2b, Rnf10, Rnf113a1, Rnf141, Rnf166, Rnf181, Rnf182, Rnf31, Rnh1, Rpe, Rpl4, Rpn2, Rprm, Rps20, Rps6ka3, Rps6ka5, Rps6kb2, Rps6kc1, Rps6kl1, Rrp12,
Rrp36, Rsad1, Rsph3b, Rtn4rl1, Runx1, Rwdd2b, Rwdd3, Rxylt1, Sack1d, Sae1, Samd10, Samd14, Samsn1, Sass6, Sbds, Sbno1, Scamp3, Scand1, Sco2, Scrn2, Scyl2, Sec11a, Sec13, Sec24b, Selenbp1,
Sell, Sema4g, Sema6d, Sephs2, Sepsecs, Septin8, Serf1, Serinc5, Serpinb1a, Serpinb9, Sertad3, Wbp4, Sgk1, Sgms1os1, Sgta, Sh2b2, Sh3bgrl2, Sh3bp4, Sh3glb2, Sh3pxd2a, Sh3tc2, Shank3, Shcbp1l, Shisa5, Shisal2a,
Shisal2b, Shoc2, Shroom3, Shroom4, Siah2, Siglecg, Sigmar1, Sim2, Sit1, Six1, Ska3, Sla2, Slamf1, Slc13a5, Slc16a1, Slc16a6, Slc17a5, Slc17a9, Slc18b1, Rfc1, Slc1a1, Slc22a23, Slc25a14, Slc25a17, Slc25a38,
Slc25a44, Slc25a46, Slc29a3, Slc2a4, Slc2a8, Slc33a2, Slc35a4, Slc35b1, Slc35b2, Slc35f2, Slc36a4, Sat2, Slc38a9, Slc39a4, Slc41a1, Slc41a2, Slc43a3, Slc52a2, Slc52a3, Slc60a2-ps2, Slc67a2, Slc7a11, Slc7a4, Slc7a8, Slc9b2,
Slc9d1, Slf1, Slfn1, Smad9, Smarcad1, Smarcd1, Smarcd2, Smg6, Smim10l2a, Smim11, Smim15, Smim30, Smim8, Smkr1-ps, Smpd2, Smpdl3b, Smtnl2, Smug1, Smyd2, Smyd3, Snai1, Snai2, Snap47, Snapc2, Snapin,
Sned1, Snhg4, Snora78, Snord104, Snord49b, Snord55, Snrnp200, Snrnp27, Snrpg, Snta1, Sntb2, Snw1, Snx15, Snx17, Snx18, Snx22, Sorcs2, Sowaha, Sox7, Spag1, Spag6, Spart, Spata13, Spata17, Spata2,
Spata2l, Spata6l, Spata7, Spc24, Spdya, Specc1, Spef2, Spin4, Spint2, Spire2, Spon1, Sppl2a, Spry4, Sptlc2, Srbd1, Srebf1, Srf, Srfbp1, Srgap1, Srgap2, Srgap3, Srgn, Srms, Srprb, Srxn1,
Ssh1, Ssh2, Ssh3, Ssr2, Ssr3, St3gal3, St3gal6, St6galnac3, Stamos, Stap1, Stard4, Stard5, Stard6, Stat2, Stk26, Stk35os1, Stk39, Stn1, Stoml2, Stox1, Strip2, Stt3a, Stx8, Stxbp1, Stxbp5,
Sugp2, Sun2, Supt5, Surf1, Surf2, Surf6, Susd1, Sv2a, Syce2, Syde2, Syn1, Synj1, Synpo2, Syt7, Tab1, Tada2a, Taf15, Taf9, Tagln2, Taok2, Tars1, Tasor, Tbc1d24, Tbc1d8b, Tbcb,
Tbce, Tbl1x, Tbx21, Tceal1, Tceal9, Tcn2, Tcp1, Tcp11l2, Tcta, Tctn3, Tead4, Tefm, Tent5b, Terc, Tert, Tex26, Tfb1m, Tfcp2, Tfpi2, Tfpt, Tgfbi, Tgfbrap1, Tgm2, Thada, Thbd,
Themis2, Thoc2, Thoc6, Thtpa, Thumpd1, Tial1, Tiam2, Ticam1, Ticam2, Tigd3, Timm17b, Timm44, Tjp1, Tk1, Tlcd4, Tle2, Tlr12, Tlr4, Tma16, Tmbim4, Tmed1, Tmed4, Tmem11, Tmem116, Tmem120a,
Tmem125, Tmem127, Tmem129, Tmem131, Tmem132a, Tmem14a, Tmem158, Tmem170, Tmem170b, Tmem177, Tmem201, Tmem205, Tmem214, Tmem220, Tmem221, Tmem260, Tmem41b, Tmem43, Tmem44, Tmem50a, Tmem50b, Tmem53, Tmem62, Tmem68, Tnfaip8l2,
Tnfrsf12a, Tnfrsf18, Tnfrsf21, Tnfrsf22, Tnfrsf23, Tnfsf9, Tnip2, Tnpo2, Tnpo3, Tnrc6a, Tnrc6b, Tnrc6c, Toe1, Tom1l1, Tomm34, Top2a, Top2b, Top3b, Tor1b, Tpd52l2, Tpm2, Tradd, Trappc3, Trdmt1, Trf,
Trim11, Trim2, Trim28, Trim56, Trim6, Trim62, Triqk, Trmt11, Trmt2b, Trp53bp1, Trps1, Trub2, Tsc1, Tsn, Tspan14, Tspan15, Tspan2, Tspan31, Tspo2, Tspyl3, Ttc1, Ttc21b, Ttc39b, Ttf2, Ttpa,
Tuba8, Tubb2a, Tubb6, Tube1, Tubg2, Txk, Txndc12, Txnl1, Txnrd2, Tyrobp, Uba2, Uba6, Ube2a, Ube2e3, Ube2l6, Ube3d, Ubiad1, Ubr2, Uckl1, Ufsp1, Ufsp2, Uggt2, Umps, Unc119, Unk,
Uqcc1, Uqcrq, Usp10, Usp18, Usp27x, Usp3, Usp31, Usp40, Usp53, Ust, Utf1, Utp11, Utp15, Utp3, Utp6, Uxs1, Vac14, Vamp3, Vamp4, Vamp5, Vat1, Vav2, Vcf2, Vcpip1, Vdr,
Vegfc, Vezt, Vkorc1, Vma22, Vopp1, Vps28, Vps37c, Vps51, Vps54, Vta1, Vti1a, Wars1, Wdfy3, Wdr12, Wdr31, Wdr46, Wdr48, Wdr54, Wdr70, Wdr91, Wdtc1, Wee1, Wnk1, Wnk2, Wnt11,
Wnt7a, Wnt9a, Wrap53, Wwp1, Xk, Xkr6, Xpa, Xpo1, Xpo5, Ybey, Ydjc, Yju2, Yju2b, Ypel1, Ythdc1, Ythdc2, Ywhaq, Zbtb14, Zbtb16, Zbtb21, Zbtb43, Zbtb45, Zbtb46, Zc3h12d, Zc3h13,
Zc3h3, Zc3hav1l, Zcchc24, Zdhhc1, Zdhhc12, Zdhhc7, Zfand1, Zfand5, Zfp108, Zfp109, Zfp11, Zfp110, Zfp111, Zfp13, Zfp133-ps, Zfp142, Zfp146, Zfp184, Zfp202, Zfp229, Zfp239, Zfp248, Zfp267, Zfp286, Zfp322a,
Zfp334, Zfp335, Zfp354a, Zfp354c, Zfp366, Zfp385a, Zfp389, Zfp40, Zfp444, Zfp451, Zfp457, Zfp459, Zfp523, Zfp526, Zfp551, Zfp553, Zfp558, Zfp563, Zfp568, Zfp575, Zfp580, Zfp59, Zfp597, Zfp599, Zfp607b,
Zfp61, Zfp612, Zfp619, Zfp65, Zfp661, Zfp688, Zfp709, Zfp712, Zfp729a, Zfp738, Zfp760, Zfp770, Zfp773, Zfp780b, Zfp783, Zfp786, Zfp799, Zfp810, Zfp82, Zfp820, Zfp85, Zfp850, Zfp871, Zfp874a, Zfp933,
Zfp935, Zfp938, Zfp939, Zfp940, Zfp945, Zfp948, Zfp953, Zfp963, Zfp964, Zfp974, Zfp994, Zfpl1, Zfr2, Zfyve1, Zfyve26, Zhx1, Zkscan16, Zkscan5, Zkscan6, Zmynd15, Znrd2, Zpbp, Zswim5, Zswim9, Zyg11a
